WDR62 (Homo sapiens): relations recorded in curated interaction databases

WDR62 interacts with A1BG (IntAct/BioGRID) [PMID 28514442, 33961781]; AMOT (BioGRID) [PMID 34079125]; ASPM (IntAct) [PMID 28436967]; AURKA (IntAct/BioGRID) [PMID 26186194, 28514442, 32707033, 32989298, 33961781]; AURKB (BioGRID) [PMID 31586073]; AVIL (BioGRID) [PMID 33961781]; B2M (IntAct) [PMID 28169297]; BAG2 (IntAct/BioGRID) [PMID 26496610]; BAG5 (BioGRID) [PMID 32850835]; BCL7B (IntAct/BioGRID) [PMID 26496610]; C6orf141 (IntAct/BioGRID) [PMID 28514442, 33961781]; CAMSAP2 (BioGRID) [PMID 34079125]; CCDC14 (DIP) [PMID 26297806]; CCDC88A (IntAct/BioGRID) [PMID 26496610]; CCHCR1 (DIP) [PMID 26297806]; CCNF (BioGRID) [PMID 36114006]; CDK5RAP2 (IntAct/DIP) [PMID 26297806]; CEP131 (DIP) [PMID 26297806]; CEP152 (IntAct/DIP) [PMID 26297806]; CEP170 (IntAct/DIP/BioGRID) [PMID 26297806, 26496610, 26638075, 27173435]; CEP170P1 (IntAct/BioGRID) [PMID 26496610]; CEP250 (DIP) [PMID 26297806]; CEP44 (IntAct/BioGRID) [PMID 26638075]; CEP63 (IntAct/DIP) [PMID 26297806]; CEPT1 (IntAct/BioGRID) [PMID 26496610].
WDR62 interacts with CFAP184 (BioGRID) [PMID 33961781]; CLEC16A (BioGRID) [PMID 36538041]; CROCC (DIP) [PMID 26297806]; CUL4A (BioGRID) [PMID 30945288]; CUL4B (BioGRID) [PMID 25385192]; DCTN1 (BioGRID) [PMID 34079125]; DCTN2 (DIP) [PMID 26297806]; DISC1 (BioGRID) [PMID 33961781]; DNAJA2 (BioGRID) [PMID 33957083, 33961781]; DNAJC7 (IntAct/BioGRID) [PMID 28514442, 33957083, 33961781, 35271311]; DUSP16 (BioGRID) [PMID 33961781]; DYRK1A (BioGRID) [PMID 31024071]; DYRK2 (IntAct/BioGRID) [PMID 25416956]; EGLN3 (BioGRID) [PMID 26972000]; ENKD1 (IntAct/BioGRID) [PMID 26496610, 32296183]; ESR2 (IntAct) [PMID 21182203]; FBXW11 (BioGRID) [PMID 25515538]; FHL2 (BioGRID) [PMID 33961781]; FXR1 (DIP) [PMID 26297806]; GABARAPL2 (IntAct/BioGRID) [PMID 20562859]; GOLGA6L2 (BioGRID) [PMID 33961781]; GRB2 (BIND) [PMID 8084588]; GSK3A (BioGRID) [PMID 36779422]; GSK3B (IntAct/BioGRID) [PMID 29568061, 36779422]; HAX1 (BioGRID) [PMID 32877691].
WDR62 interacts with HERC2 (BioGRID) [PMID 25476789]; HOOK1 (BioGRID) [PMID 28718761]; HOOK3 (BioGRID) [PMID 28718761]; HSPA12B (BioGRID) [PMID 33957083]; IARS2 (IntAct/BioGRID) [PMID 26496610]; IMMP1L (IntAct/BioGRID) [PMID 31617661]; KATNAL2 (IntAct) [PMID 26929214]; KATNB1 (IntAct) [PMID 26929214]; KATNBL1 (IntAct) [PMID 26929214]; KDM1A (BioGRID) [PMID 34709266]; KIAA0753 (IntAct/DIP) [PMID 26297806]; KIF23 (IntAct/DIP) [PMID 26297806]; KIF2B (IntAct/BioGRID) [PMID 28514442, 33961781]; KIF2C (IntAct/BioGRID) [PMID 26496610]; KIFC3 (IntAct/BioGRID) [PMID 26496610]; KRT8 (BioGRID) [PMID 34079125]; LATS1 (BioGRID) [PMID 34079125]; LCA5 (IntAct/BioGRID) [PMID 26638075]; LRIF1 (BioGRID) [PMID 16169070]; MAGEB4 (IntAct/BioGRID) [PMID 25416956]; MAP10 (BioGRID) [PMID 33961781]; MAP4 (BioGRID) [PMID 35271311]; MAPK10 (IntAct/BioGRID) [PMID 23602568, 32707033]; MAPK8 (IntAct/BioGRID) [PMID 19910486, 26186194, 28514442, 32707033, 33961781, 35271311]; MAPK9 (IntAct/BioGRID) [PMID 16189514, 19910486, 21749326, 25416956, 32707033].
WDR62 interacts with MAPKBP1 (IntAct/BioGRID) [PMID 26496610]; MAPRE1 (BioGRID) [PMID 35271311]; MCM5 (BioGRID) [PMID 33961781]; MEN1 (BioGRID) [PMID 35850772]; NAA40 (BioGRID) [PMID 33916271]; NR2C2 (BioGRID) [PMID 27026702]; P4HA2 (IntAct/BioGRID) [PMID 28514442]; P4HA3 (IntAct/BioGRID) [PMID 25416956]; PATL1 (BioGRID) [PMID 29395067]; PDE3A (IntAct/BioGRID) [PMID 26496610]; PFN1 (BioGRID) [PMID 34079125]; PHF21A (BioGRID) [PMID 34709266]; PIBF1 (DIP) [PMID 26297806]; PKM (IntAct) [PMID 24606918]; PLEKHA4 (BioGRID) [PMID 31091453]; POLR3H (BioGRID) [PMID 35271311]; PRELID2 (BioGRID) [PMID 33961781]; RALY (IntAct/BioGRID) [PMID 16169070]; RCOR1 (BioGRID) [PMID 34709266]; RIF1 (IntAct) [PMID 16169070]; SAMD4B (BioGRID) [PMID 29395067]; SFN (IntAct/BioGRID) [PMID 36931259]; SH3RF1 (BioGRID) [PMID 27026702]; STIL (BioGRID) [PMID 34079125]; TBC1D23 (IntAct/BioGRID) [PMID 25416956].
WDR62 interacts with TBP (IntAct/BioGRID) [PMID 16169070]; TENT5A (IntAct/BioGRID) [PMID 28514442, 33961781]; TGOLN2 (BioGRID) [PMID 35696571]; TRAF3 (IntAct) [PMID 34591642]; TRIM66 (BioGRID) [PMID 31753913]; TRIM67 (BioGRID) [PMID 36215168]; TUBB4B (BioGRID) [PMID 35271311]; TUBG1 (IntAct/DIP) [PMID 26297806]; VASP (BioGRID) [PMID 34079125]; VPS35 (BioGRID) [PMID 35271311]; YWHAB (IntAct/BioGRID) [PMID 24255178, 28514442, 33961781, 35271311, 36931259]; YWHAE (IntAct/BioGRID) [PMID 35271311, 36931259]; YWHAG (IntAct/BioGRID) [PMID 26496610, 28514442, 33961781, 35271311, 36931259]; YWHAH (IntAct/BioGRID) [PMID 26496610, 28514442, 33961781, 35271311, 36931259]; YWHAQ (IntAct/BioGRID) [PMID 26496610, 28514442, 33961781, 35271311, 36931259]; YWHAZ (IntAct/BioGRID) [PMID 26496610, 28514442, 33961781, 35271311, 36931259]; ZBBX (IntAct/BioGRID) [PMID 28514442, 33961781].